Compound: NAPHAZOLINE HYDROCHLORIDE
Species: Homo sapiens
Database: DSigDB
Evidence: approved drug, ChEMBL activity

Targets (1):
- TAAR1 (trace amine associated receptor 1): IC50 1154.0 nM; EC50 140.18 nM
